Organism: Gallus gallus
Source: Gene Ontology annotations
Aspect: biological process
Evidence codes: IEA electronic annotation

Genes annotated directly: involved in, IEA (9):
- CPNE9 (copine family member 9)
- ITSN2 (intersectin 2)
- LOC101748755 (copine-5-like)
- MUL1 (mitochondrial E3 ubiquitin protein ligase 1)
- PARK2 (parkin RBR E3 ubiquitin protein ligase)
- RASAL1 (RAS protein activator like 1)
- RIMS1 (regulating synaptic membrane exocytosis 1)
- SYT17 (synaptotagmin 17)
- SYT4 (synaptotagmin 4)

GO term: positive regulation of dendrite extension
Any process that activates or increases the frequency, rate or extent of dendrite extension.
Identifier: GO:1903861
Synonyms: up regulation of dendrite extension; up-regulation of dendrite extension; upregulation of dendrite extension
Parent terms: is a positive regulation of cell growth; is a positive regulation of developmental growth; is a regulation of dendrite extension
Regulates: positively regulates dendrite extension
